Disease: skin cancer
Species: Mus musculus
Database: Alliance of Genome Resources disease annotations
Description: An integumentary system cancer located in the skin that is the uncontrolled growth of abnormal skin cells.
Identifier: DOID:4159
Synonyms: cancer of skin; cancer of the skin; CA - skin cancer; malignant neoplasm of skin; melanoma and non-melanoma skin cancer; skin cancers
Parent terms: is a integumentary system cancer; is a Skin Neoplasms
Child terms with annotated genes: skin carcinoma (28); skin melanoma (43)
Evidence codes: IEA electronic annotation; TAS traceable author statement

Associated genes (6):
- Anxa7 (annexin A7): marker via orthology, IEA based on ANXA7 (Hsa)
- Crkl (Crk like proto-oncogene, adaptor protein): marker via orthology, IEA based on CRKL (Hsa)
- Mre11a (MRE11A homolog A, double strand break repair nuclease): implicated via orthology, IEA based on MRE11 (Sce)
- Pml (promyelocytic leukemia): implicated via orthology, IEA based on PML (Hsa)
- Snai1 (snail family zinc finger 1): implicated, TAS (Tg(KRT14-Snai1)1Efu) PMID:24162662
- Srsf6 (serine and arginine-rich splicing factor 6): marker via orthology, IEA based on SRSF6 (Hsa)

Further genes annotated to more specific terms (68):
Knstrn Nlrp1a Tyr Agt Bap1 Ddr1 Stk11 Oca2 Pik3ca Xrcc5 Vdr Mmp1b Dnmt3b Ctla4 Hif1a Gli1 Ret Fgfr3 Cd68 Shh Tert Spa17 Aff4 Nlrp1b Fanca
Cdkn2a Cdk4 Mmp2 Tgfbr1 Rpe65 Sufu Trp53 Gstm3 Rasa1 Gstm6 Mc1r Smo Mitf Gstt1 Ddx5 Pot1a Brca2 Icam1 Chaf1b Ptch1 Xrcc6 Gstm2 Pot1b Ctcf Cdkn2b
Stat3 Ogg1 Fancd2 Braf Eml1 Cd40 Xrcc3 Arhgap44 Mmp1a Gstm1 Fyn Grm1 Ccl2 Pdcd4 Mmp9 Ccl12 Ptch2 Crnkl1
